Gene set: PYGL
Species: Homo sapiens
Database: Harmonizome dataset NURSA Protein-Protein Interactions
Description: phosphorylase, glycogen, liver. This gene encodes a homodimeric protein that catalyses the cleavage of alpha-1,4-glucosidic bonds to release glucose-1-phosphate from liver glycogen stores. This protein switches from inactive phosphorylase B to active phosphorylase A by phosphorylation of serine residue 15. Activity of this enzyme is further regulated by multiple allosteric effectors and hormonal controls. Humans have three glycogen phosphorylase genes that encode distinct isozymes that are primarily expressed in liver, brain and muscle, respectively. The liver isozyme serves the glycemic demands of the body in general while the brain and muscle isozymes supply just those tissues. In glycogen storage disease type VI, also known as Hers disease, mutations in liver glycogen phosphorylase inhibit the conversion of glycogen to glucose and results in moderate hypoglycemia, mild ketosis, growth retardation and hepatomegaly. Alternative splicing results in multiple transcript variants encoding different isoforms.[provided by RefSeq, Feb 2011] (NCBI Entrez Gene Database, 5836)
Link: http://www.ncbi.nlm.nih.gov/gene/5836
Set type: interacting protein
Association: protein-protein associations by co-occurrence of proteins in complexes recovered using IP-MS
Measurement: protein complex by immuno-precipitation followed by mass spectrometry

Genes (1):
TRIM39
